Organism: Homo sapiens
Source: Enrichr library PFOCR Pathways 2023
Set type: genes read from a pathway figure of a published paper
Resource: https://pfocr.wikipathways.org/

Genes (11):
- WNT10A (Wnt family member 10A)
- FZD1 (frizzled class receptor 1)
- LIFR (LIF receptor subunit alpha)
- KRAS (KRas proto-oncogene, GTPase)
- MYC (MYC proto-oncogene, bHLH transcription factor)
- FZD4 (frizzled class receptor 4)
- INHBE (inhibin subunit beta E)
- MAPK12 (mitogen-activated protein kinase 12)
- ID3 (inhibitor of DNA binding 3)
- MAPK11 (mitogen-activated protein kinase 11)
- RARS1 (arginyl-tRNA synthetase 1)

Gene list: PMC7765584 F4
Study: PMC7765584
